Organism: Drosophila melanogaster
Source: Gene Ontology annotations
Aspect: cellular component
Evidence codes: IDA direct assay

Genes annotated directly (1):
- Pdzd8 (PDZ domain containing 8): is active in, IDA PMID:40156832

GO term: endoplasmic reticulum-lysosome membrane contact site
An organelle membrane contact site between the endoplasmic reticulum membrane and the lysosomal membrane.
Identifier: GO:7770052
Synonyms: ER-lysosome contact site; ER-lysosome MCS; lysosome-ER membrane contact site
Parent terms: is a endoplasmic reticulum-vacuole membrane contact site; is a endoplasmic reticulum-endolysosomal membrane contact site
